GO term: mitotic nuclear division
Species: Xenopus tropicalis
Database: Gene Ontology annotations
Description: A mitotic cell cycle process comprising the steps by which the nucleus of a eukaryotic cell divides; the process involves condensation of chromosomal DNA into a highly compacted form. Canonically, mitosis produces two daughter nuclei whose chromosome complement is identical to that of the mother cell.
Identifier: GO:0140014
Synonyms: mitosis
Parent terms: is a nuclear division; is a mitotic cell cycle process
Child terms with annotated genes: mitotic sister chromatid segregation (58); mitotic centrosome separation (3); exit from mitosis (6); mitotic nuclear membrane organization (5)
Aspect: biological process
Evidence codes: IEA electronic annotation

Genes annotated directly (1):
- usp16 (ubiquitin specific peptidase 16): acts upstream of or within, IEA

Further genes annotated to more specific terms (72):
- prc1 (protein regulator of cytokinesis 1)
- chmp7 (charged multivesicular body protein 7)
- tubg1 (tubulin gamma 1)
- knstrn (kinetochore localized astrin (SPAG5) binding protein)
- kif11 (kinesin family member 11)
- ncapd3 (non-SMC condensin II complex subunit D3)
- ska3 (spindle and kinetochore associated complex subunit 3)
- racgap1 (Rac GTPase activating protein 1)
- phf13 (PHD finger protein 13)
- mapre1 (microtubule associated protein RP/EB family member 1)
- champ1 (chromosome alignment maintaining phosphoprotein 1)
- map9 (microtubule associated protein 9)
- brox (BRO1 domain and CAAX motif containing)
- prc1.2 (protein regulator of cytokinesis 1, gene 2)
- ccnb1 (cyclin B1)
- ppp1cc (protein phosphatase 1, catalytic subunit, gamma isozyme)
- znf207 (zinc finger protein 207)
- kif3b (kinesin family member 3B)
- nsl1 (NSL1, MIS12 kinetochore complex component)
- ndc80 (NDC80 kinetochore complex component)
- mad1l1 (mitotic arrest deficient 1 like 1)
- mzt1 (mitotic spindle organizing protein 1)
- akap8 (A-kinase anchoring protein 8)
- kif20b (kinesin family member 20B)
- cenpc (centromere protein C)
- cenpk (centromere protein K)
- kntc1 (kinetochore associated 1)
- klhl22 (kelch like family member 22)
- ube2s (ubiquitin conjugating enzyme E2 S)
- TGas113e22.1
- bccip (BRCA2 and CDKN1A interacting protein)
- ankrd53 (ankyrin repeat domain 53)
- clasp1 (cytoplasmic linker associated protein 1)
- ndel1 (nudE neurodevelopment protein 1 like 1)
- eml4 (echinoderm microtubule associated protein like 4)
- reep4 (receptor accessory protein 4)
- ncapd2 (non-SMC condensin I complex subunit D2)
- map10 (microtubule associated protein 10)
- ran (RAN, member RAS oncogene family)
- smc4 (structural maintenance of chromosomes 4)
- aurkb (aurora kinase B)
- cdca9 (cell division cycle associated 9)
- tpx2 (TPX2, microtubule-associated)
- ppp2r2d (protein phosphatase 2 regulatory subunit B, delta)
- arhgef10 (Rho guanine nucleotide exchange factor 10)
- racgap1.2 (Rac GTPase activating protein 1 gene2)
- ankle2 (ankyrin repeat and LEM domain containing 2)
- aurka (aurora kinase A)
- abraxas2 (abraxas 2, BRISC complex subunit)
- akap8l (A-kinase anchoring protein 8 like)
- nusap1 (nucleolar and spindle associated protein 1)
- chmp4b (charged multivesicular body protein 4B)
- ccnb1.2 (cyclin B1 gene 2)
- chmp2a (charged multivesicular body protein 2A)
- ska1 (spindle and kinetochore associated complex subunit 1)
- ncaph (non-SMC condensin I complex subunit H)
- spast (spastin)
- spdl1 (spindle apparatus coiled-coil protein 1)
- kif23 (kinesin family member 23)
- spice1 (spindle and centriole associated protein 1)
- ncaph2 (non-SMC condensin II complex subunit H2)
- cenpi (centromere protein I)
- ncapg (non-SMC condensin I complex subunit G)
- abraxas1 (abraxas 1, BRCA1 A complex subunit)
- mis12 (MIS12 kinetochore complex component)
- tex14 (testis expressed 14, intercellular bridge forming factor)
- ncapg2 (non-SMC condensin II complex subunit G2)
- seh1l (SEH1 like nucleoporin)
- XB5759208 (protein brambleberry-like)
- cdca8 (cell division cycle associated 8)
- nde1 (nudE neurodevelopment protein 1)
- cul3 (cullin 3)
